Gene set: RPS6KA5
Organism: Homo sapiens
Source: Harmonizome dataset KEA Substrates of Kinases
Set type: kinase
Association: substrate-kinase associations from low-throughput or high-throughput phosphoproteomics data
Measurement: association by data aggregation
ribosomal protein S6 kinase, 90kDa, polypeptide 5.  (NCBI Entrez Gene Database, 9252)
Link: http://www.ncbi.nlm.nih.gov/gene/9252

Genes (27):
H3-4, C9orf78, H2AC4, STAT3, EIF4EBP1, H3-3B, BAD, CREB1, H2AC17, ELK1, PLA2G4A, HMGN1, RPS6KA5, WNK1, ATF1, H2AC11, H3C1, RELA, ETV1, H2AC25, NR4A1, H2AC13, STAT1, STK11, MAPT,
TH, SRF
